Organism: Homo sapiens
Source: DisGeNET, curated associations
Class: Mental or Behavioral Dysfunction

Associated genes (37):
- NBAS (NBAS subunit of NRZ tethering complex): score 0.42; GENOMICS_ENGLAND; 1 papers
- PIGQ (phosphatidylinositol glycan anchor biosynthesis class Q): score 0.40; GENOMICS_ENGLAND; 1 papers
- SLC2A1 (solute carrier family 2 member 1): score 0.33; GENOMICS_ENGLAND; 1 papers
- COL4A1 (collagen type IV alpha 1 chain): score 0.32; GENOMICS_ENGLAND; 1 papers
- IGF1R (insulin like growth factor 1 receptor): score 0.32; GENOMICS_ENGLAND; 1 papers
- SZT2 (SZT2 subunit of KICSTOR complex): score 0.32; GENOMICS_ENGLAND; 1 papers
- GABRA2 (gamma-aminobutyric acid type A receptor subunit alpha2): score 0.31; GENOMICS_ENGLAND; 1 papers
- GABRA5 (gamma-aminobutyric acid type A receptor subunit alpha5): score 0.31; GENOMICS_ENGLAND; 1 papers
- GLRA1 (glycine receptor alpha 1): score 0.31; GENOMICS_ENGLAND; 2 papers
- GNB1 (G protein subunit beta 1): score 0.31; GENOMICS_ENGLAND; 1 papers
- RAC1 (Rac family small GTPase 1): score 0.31; GENOMICS_ENGLAND; 1 papers
- TCF20 (transcription factor 20): score 0.31; GENOMICS_ENGLAND; 1 papers
- KDM5C (lysine demethylase 5C): score 0.31; GENOMICS_ENGLAND; 2 papers
- KDM1A (lysine demethylase 1A): score 0.31; GENOMICS_ENGLAND; 1 papers
- ABAT (4-aminobutyrate aminotransferase): score 0.30; GENOMICS_ENGLAND; 1 papers
- ACTL6A (actin like 6A): score 0.30; GENOMICS_ENGLAND; 1 papers
- DDC (dopa decarboxylase): score 0.30; GENOMICS_ENGLAND; 1 papers
- DIAPH1 (diaphanous related formin 1): score 0.30; GENOMICS_ENGLAND; 1 papers
- STT3A (STT3 oligosaccharyltransferase complex catalytic subunit A): score 0.30; GENOMICS_ENGLAND; 1 papers
- SPTBN2 (spectrin beta, non-erythrocytic 2): score 0.30; GENOMICS_ENGLAND; 1 papers
- UBTF (upstream binding transcription factor): score 0.30; GENOMICS_ENGLAND; 1 papers
- DEGS1 (delta 4-desaturase, sphingolipid 1): score 0.30; GENOMICS_ENGLAND; 1 papers
- SLC5A6 (solute carrier family 5 member 6): score 0.30; GENOMICS_ENGLAND; 1 papers
- CACNA2D2 (calcium voltage-gated channel auxiliary subunit alpha2delta 2): score 0.30; GENOMICS_ENGLAND; 1 papers
- PIBF1 (progesterone immunomodulatory binding factor 1): score 0.30; GENOMICS_ENGLAND; 1 papers
- AP4S1 (adaptor related protein complex 4 subunit sigma 1): score 0.30; GENOMICS_ENGLAND; 1 papers
- SPART (spartin): score 0.30; GENOMICS_ENGLAND; 1 papers
- TKFC (triokinase and FMN cyclase): score 0.30; GENOMICS_ENGLAND; 1 papers
- TRAPPC12 (trafficking protein particle complex subunit 12): score 0.30; GENOMICS_ENGLAND; 1 papers
- TRIT1 (tRNA isopentenyltransferase 1): score 0.30; GENOMICS_ENGLAND; 1 papers
- VPS53 (VPS53 subunit of GARP complex): score 0.30; GENOMICS_ENGLAND; 1 papers
- TAOK1 (TAO kinase 1): score 0.30; GENOMICS_ENGLAND; 1 papers
- ZNF335 (zinc finger protein 335): score 0.30; GENOMICS_ENGLAND; 1 papers
- PNPT1 (polyribonucleotide nucleotidyltransferase 1): score 0.30; GENOMICS_ENGLAND; 1 papers
- ALKBH8 (alkB homolog 8, tRNA methyltransferase): score 0.30; GENOMICS_ENGLAND; 1 papers
- TBC1D20 (TBC1 domain family member 20): score 0.30; GENOMICS_ENGLAND; 1 papers
- STT3B (STT3 oligosaccharyltransferase complex catalytic subunit B): score 0.30; GENOMICS_ENGLAND; 1 papers

Disease: Developmental delay (disorder)
UMLS: C0424605
